Organism: Xenopus tropicalis
Source: Gene Ontology annotations
Aspect: biological process
Evidence codes: IBA biological aspect of ancestor; IEA electronic annotation

Genes annotated directly (1):
- otud4 (OTU deubiquitinase 4): acts upstream of or within, IEA | involved in, IBA

GO term: negative regulation of interleukin-1-mediated signaling pathway
Any process that stops, prevents or reduces the frequency, rate or extent of interleukin-1-mediated signaling pathway.
Identifier: GO:2000660
Synonyms: negative regulation of IL-1-mediated signaling pathway; negative regulation of interleukin-1-mediated signalling pathway
Parent terms: is a negative regulation of cytokine-mediated signaling pathway; is a regulation of interleukin-1-mediated signaling pathway
Regulates: negatively regulates interleukin-1-mediated signaling pathway
